Gene set: peptidyl-glutamic acid modification
Species: Homo sapiens
Database: Harmonizome dataset GO Biological Process Annotations 2023
Description: The modification of peptidyl-glutamic acid. (Gene Ontology, GO_0018200)
Link: http://amigo.geneontology.org/amigo/term/GO_0018200
Set type: biological process
Association: gene-biological process associations from curated gene annotations
Measurement: association by literature curation

Genes (23):
- AGBL5 (AGBL carboxypeptidase 5)
- GGCX (gamma-glutamyl carboxylase)
- TTLL4 (tubulin tyrosine ligase like 4)
- TTLL10 (tubulin tyrosine ligase like 10)
- TTLL5 (tubulin tyrosine ligase like 5)
- TPGS1 (tubulin polyglutamylase complex subunit 1)
- CEP41 (centrosomal protein 41)
- TTLL3 (tubulin tyrosine ligase like 3)
- TTLL9 (tubulin tyrosine ligase like 9)
- TTLL1 (TTL family tubulin polyglutamylase complex subunit L1)
- NAA20 (N-alpha-acetyltransferase 20, NatB catalytic subunit)
- TTLL7 (tubulin tyrosine ligase like 7)
- NAA80 (N-alpha-acetyltransferase 80, NatH catalytic subunit)
- TTLL6 (tubulin tyrosine ligase like 6)
- TTLL8 (tubulin tyrosine ligase like 8)
- TTLL11 (tubulin tyrosine ligase like 11)
- TTLL13 (tubulin tyrosine ligase like 13)
- CFAP20 (cilia and flagella associated protein 20)
- TTLL2 (tubulin tyrosine ligase like 2)
- AGTPBP1 (ATP/GTP binding carboxypeptidase 1)
- VKORC1 (vitamin K epoxide reductase complex subunit 1)
- VKORC1L1 (vitamin K epoxide reductase complex subunit 1L1)
- AGBL4 (AGBL carboxypeptidase 4)
